# negative regulation of neutrophil chemotaxis

Organism: Rattus norvegicus
Source: Gene Ontology annotations
Aspect: biological process
Evidence codes: IEA electronic annotation; ISO sequence orthology; ISS sequence or structural similarity

Any process that decreases the frequency, rate, or extent of neutrophil chemotaxis. Neutrophil chemotaxis is the directed movement of a neutrophil cell, the most numerous polymorphonuclear leukocyte found in the blood, in response to an external stimulus, usually an infection or wounding.

Genes annotated directly (4):
- Tnfaip6 (TNF alpha induced protein 6): involved in, IEA; ISO
- C5ar2 (complement C5a receptor 2): involved in, ISS; ISO
- Slit2 (slit guidance ligand 2): involved in, ISO
- Dpp4 (dipeptidylpeptidase 4): involved in, ISO

Identifier: GO:0090024
Parent terms: is a negative regulation of granulocyte chemotaxis; is a regulation of neutrophil chemotaxis; is a negative regulation of neutrophil migration
Regulates: negatively regulates neutrophil chemotaxis
